# Bilateral tonic-clonic seizure with generalized onset

Organism: Homo sapiens
Source: Human Phenotype Ontology gene annotations

A bilateral tonic-clonic seizure with generalized onset is a type of bilateral tonic-clonic seizure characterized by generalized onset; these seizures rapidly engage networks in both hemispheres at the start of the seizure.

Genes with this phenotype in their diseases (62):
- TSEN54 (tRNA splicing endonuclease subunit 54): Pontocerebellar hypoplasia type 2 (ORPHA:2524, occasional)
- PTPMT1 (protein tyrosine phosphatase mitochondrial 1): neurodevelopmental disorder with ataxia and brain abnormalities (OMIM:621199, 1/1)
- GTPBP2 (GTP binding protein 2): Jaberi-Elahi syndrome (OMIM:617988, 1/3)
- DNM1L (dynamin 1L): encephalopathy, lethal, due to defective mitochondrial peroxisomal fission 1 (OMIM:614388, 1/1)
- PURA (purine rich element binding protein A): Severe neonatal hypotonia-seizures-encephalopathy syndrome due to 5q31.3 microdeletion (ORPHA:314655, occasional)
- KCNMA1 (potassium calcium-activated channel subfamily M alpha 1): generalized epilepsy-paroxysmal dyskinesia syndrome (OMIM:609446, 2/13)
- NEXMIF (neurite extension and migration factor): Epilepsy with myoclonic-atonic seizures (ORPHA:1942, frequent)
- CTCF (CCCTC-binding factor): CTCF-related neurodevelopmental disorder (OMIM:615502, 1/46)
- PCDH19 (protocadherin 19): developmental and epileptic encephalopathy, 9 (OMIM:300088, 2/3)
- ASAH1 (N-acylsphingosine amidohydrolase 1): Spinal muscular atrophy-progressive myoclonic epilepsy syndrome (ORPHA:2590, occasional)
- SEPSECS (Sep (O-phosphoserine) tRNA:Sec (selenocysteine) tRNA synthase): Pontocerebellar hypoplasia type 2 (ORPHA:2524, occasional)
- GYS1 (glycogen synthase 1): glycogen storage disease due to muscle and heart glycogen synthase deficiency (OMIM:611556, 1/1)
- VPS53 (VPS53 subunit of GARP complex): pontocerebellar hypoplasia type 2E (OMIM:615851, 10/10)
- EXOC8 (exocyst complex component 8): neurodevelopmental disorder with microcephaly, seizures, and brain atrophy (OMIM:619076, 1/3)
- SLC4A10 (solute carrier family 4 member 10): neurodevelopmental disorder with hypotonia and characteristic brain abnormalities (OMIM:620746, 1/4)
- JKAMP (JNK1/MAPK8 associated membrane protein): neurodevelopmental disorder with seizures and impaired intellectual and language development (OMIM:621533, 2/2)
- IREB2 (iron responsive element binding protein 2): neurodegeneration, early-onset, with choreoathetoid movements and microcytic anemia (OMIM:618451, 1/1)
- SCN8A (sodium voltage-gated channel alpha subunit 8): Myoclonic epilepsy of infancy (ORPHA:86909, frequent)
- LAMB1 (laminin subunit beta 1): adult-onset leukoencephalopathy without lacunae (OMIM:621424, 1/1)
- PGBD5 (piggyBac transposable element derived 5): neurodevelopmental disorder with seizures, hypotonia, and variable spasticity (OMIM:621482, 5/5)
- TSEN15 (tRNA splicing endonuclease subunit 15): Pontocerebellar hypoplasia type 2 (ORPHA:2524, occasional)
- GRIN2A (glutamate ionotropic receptor NMDA type subunit 2A): Landau-Kleffner syndrome (ORPHA:98818, frequent)
- FBXL4 (F-box and leucine rich repeat protein 4): mitochondrial DNA depletion syndrome 13 (OMIM:615471, 8/37)
- UBE3A (ubiquitin protein ligase E3A): Angelman syndrome due to paternal uniparental disomy of chromosome 15 (ORPHA:98795, occasional)
- CPLX1 (complexin 1): Myoclonic epilepsy of infancy (ORPHA:86909, frequent)
- MOCS3 (molybdenum cofactor synthesis 3): Molybdenum cofactor deficiency, type B2 (OMIM:621373, 1/1)
- INPP4A (inositol polyphosphate-4-phosphatase type I A): neurodevelopmental disorder with growth impairment, quadriparesis, and poor or absent speech (OMIM:621354, 6/6)
- COQ5 (coenzyme Q5, methyltransferase): coenzyme q10 deficiency, primary, 9 (OMIM:619028, 3/3)
- TSEN34 (tRNA splicing endonuclease subunit 34): Pontocerebellar hypoplasia type 2 (ORPHA:2524, occasional)
- TSEN2 (tRNA splicing endonuclease subunit 2): Pontocerebellar hypoplasia type 2 (ORPHA:2524, occasional)
- CNKSR2 (connector enhancer of kinase suppressor of Ras 2): intellectual developmental disorder, X-linked, syndromic, Houge type (OMIM:301008, 2/2)
- TBC1D24 (TBC1 domain family member 24): Myoclonic epilepsy of infancy (ORPHA:86909, frequent)
- CHD2 (chromodomain helicase DNA binding protein 2): Epilepsy with myoclonic-atonic seizures (ORPHA:1942, frequent)
- MCCC1 (methylcrotonyl-CoA carboxylase subunit 1): 3-methylcrotonyl-CoA carboxylase 1 deficiency (OMIM:210200, 1/1)
- COX8A (cytochrome c oxidase subunit 8A): mitochondrial complex IV deficiency, nuclear type 15 (OMIM:619059, 1/1)
- SLC32A1 (solute carrier family 32 member 1): generalized epilepsy with febrile seizures plus, type 12 (OMIM:620755, 3/34)
- GABRA1 (gamma-aminobutyric acid type A receptor subunit alpha1): developmental and epileptic encephalopathy, 19 (OMIM:615744, 4/4)
- CRELD1 (CRELD disulfide isomerase 1): Jeffries-Lakhani neurodevelopmental syndrome (OMIM:620771, 8/18)
- SLC6A1 (solute carrier family 6 member 1): Epilepsy with myoclonic-atonic seizures (ORPHA:1942, frequent)
- DDX59 (DEAD-box helicase 59): orofaciodigital syndrome V (OMIM:174300, 1/1)
- GABRA5 (gamma-aminobutyric acid type A receptor subunit alpha5): developmental and epileptic encephalopathy, 79 (OMIM:618559, 1/1)
- PCYT2 (phosphate cytidylyltransferase 2, ethanolamine): spastic paraplegia 82, autosomal recessive (OMIM:618770, 4/5)
- POGZ (pogo transposable element derived with ZNF domain): intellectual disability-microcephaly-strabismus-behavioral abnormalities syndrome (OMIM:616364, 1/8)
- BAIAP2 (BAR/IMD domain containing adaptor protein 2): developmental and epileptic encephalopathy 120 (OMIM:621468, 4/4)
- SCN1A (sodium voltage-gated channel alpha subunit 1): Epilepsy with myoclonic-atonic seizures (ORPHA:1942, frequent)
- ELFN1 (extracellular leucine rich repeat and fibronectin type III domain containing 1): Dursun-Ozgul neurodevelopmental syndrome (OMIM:621344, 1/2)
- MDGA2 (MAM domain containing glycosylphosphatidylinositol anchor 2): developmental and epileptic encephalopathy 122 (OMIM:621608, 3/7)
- UNC13A (unc-13 homolog A): intellectual developmental disorder with seizures and dysmorphic facies (OMIM:621457, 1/1); neurodevelopmental disorder with hypotonia, epilepsy, and absent speech (OMIM:621455, 2/3)
- TMX2 (thioredoxin related transmembrane protein 2): neurodevelopmental disorder with microcephaly, cortical malformations, and spasticity (OMIM:618730, 8/8)
- UGGT1 (UDP-glucose glycoprotein glucosyltransferase 1): Congenital disorder of glycosylation, type IICC (OMIM:621381, 2/2)
- SLC2A1 (solute carrier family 2 member 1): Epilepsy with myoclonic-atonic seizures (ORPHA:1942, frequent)
- ARID2 (AT-rich interaction domain 2): Coffin-Siris syndrome 6 (OMIM:617808, 1/1)
- LGI1 (leucine rich glioma inactivated 1): developmental and epileptic encephalopathy 121 (OMIM:621475, 6/7)
- MSL2 (MSL complex subunit 2): Karayol-Borroto-Haghshenas neurodevelopmental syndrome (OMIM:620985, 1/1)
- GAD1 (glutamate decarboxylase 1): developmental and epileptic encephalopathy 89 (OMIM:619124, 2/11)
- NARS1 (asparaginyl-tRNA synthetase 1): neurodevelopmental disorder with microcephaly, impaired language, and gait abnormalities (OMIM:619091, 14/24); neurodevelopmental disorder with microcephaly, impaired language, epilepsy, and gait abnormalities (OMIM:619092, 5/8)
- GTF3C3 (general transcription factor IIIC subunit 3): neurodevelopmental disorder with dysmorphic facies, brain anomalies, and seizures (OMIM:621201, 3/3)
- ADGRG1 (adhesion G protein-coupled receptor G1): Bilateral frontoparietal polymicrogyria (ORPHA:101070, frequent)
- SYNGAP1 (synaptic Ras GTPase activating protein 1): Epilepsy with myoclonic-atonic seizures (ORPHA:1942, frequent)
- AP2M1 (adaptor related protein complex 2 subunit mu 1): Epilepsy with myoclonic-atonic seizures (ORPHA:1942, frequent)
- MAST3 (microtubule associated serine/threonine kinase 3): developmental and epileptic encephalopathy 108 (OMIM:620115, 6/11)
- KLHL20 (kelch like family member 20): neurodevelopmental disorder with early-onset seizures, facial dysmorphism, and behavioral abnormalities (OMIM:621390, 4/4)

Further genes annotated to more specific terms (14):
- CLCN2 (chloride voltage-gated channel 2)
- SCN2A (sodium voltage-gated channel alpha subunit 2)
- GABRG2 (gamma-aminobutyric acid type A receptor subunit gamma2)
- GABRD (gamma-aminobutyric acid type A receptor subunit delta)
- EFHC1 (EF-hand domain containing 1)
- CACNB4 (calcium voltage-gated channel auxiliary subunit beta 4)
- MED16 (mediator complex subunit 16)
- KCNQ3 (potassium voltage-gated channel subfamily Q member 3)
- JRK (Jrk helix-turn-helix protein)
- SLC9A6 (solute carrier family 9 member A6)
- CNTNAP2 (contactin associated protein 2)
- SCN1B (sodium voltage-gated channel beta subunit 1)
- SCN9A (sodium voltage-gated channel alpha subunit 9)
- CILK1 (ciliogenesis associated kinase 1)

Identifier: HP:0025190
Synonyms: Bilateral tonic-clonic seizure with generalised onset; Generalised tonic-clonic seizure without focal onset; Generalised tonic-clonic seizure without partial onset; Generalised tonic-clonic seizures without focal onset; Generalised-onset tonic-clonic seizure; Generalized tonic-clonic seizure without focal onset
Parent terms: is a Bilateral tonic-clonic seizure; is a Generalized-onset motor seizure
Child terms with annotated genes: Photosensitive tonic-clonic seizure (19); Generalized convulsive status epilepticus (1)
